FUT10 (Homo sapiens): relations recorded in curated interaction databases

FUT10 interacts with ASIC4 (BioGRID) [PMID 33961781]; CHRNA4 (BioGRID) [PMID 33961781]; DDX39A (BioGRID) [PMID 32393512]; HNRNPL (BioGRID) [PMID 28611215]; PLTP (IntAct/BioGRID) [PMID 28514442, 33961781]; TMED6 (IntAct/BioGRID) [PMID 28514442, 33961781]; VIRMA (BioGRID) [PMID 29507755].